Organism: Homo sapiens
Source: Harmonizome dataset Sanger Dependency Map Cancer Cell Line Proteomics
Set type: cell line
Association: gene-cell line associations by differential expression of genes across cell lines
Measurement: protein expression by mass spectrometry

Higher abundance (98):
- FHL3 (four and a half LIM domains 3)
- BMP2K (BMP2 inducible kinase)
- PDK1 (pyruvate dehydrogenase kinase 1)
- AMPD2 (adenosine monophosphate deaminase 2)
- PNPLA6 (patatin like domain 6, lysophospholipase)
- NIBAN2 (niban apoptosis regulator 2)
- ELF1 (E74 like ETS transcription factor 1)
- ASL (argininosuccinate lyase)
- ZYX (zyxin)
- VPS26B (VPS26 retromer complex component B)
- ITSN2 (intersectin 2)
- EPS15 (epidermal growth factor receptor pathway substrate 15)
- RNASEH2A (ribonuclease H2 subunit A)
- PRDX1 (peroxiredoxin 1)
- MAX (MYC associated transcriptional regulator X)
- PPM1F (protein phosphatase, Mg2+/Mn2+ dependent 1F)
- OSTF1 (osteoclast stimulating factor 1)
- DCK (deoxycytidine kinase)
- NPR3 (natriuretic peptide receptor 3)
- MAPKAPK5 (MAPK activated protein kinase 5)
- UBA52 (ubiquitin A-52 residue ribosomal protein fusion product 1)
- GNB1 (G protein subunit beta 1)
- UBE2D2 (ubiquitin conjugating enzyme E2 D2)
- APOBR (apolipoprotein B receptor)
- NUDT3 (nudix hydrolase 3)
- PLCB2 (phospholipase C beta 2)
- RUFY1 (RUN and FYVE domain containing 1)
- LGALS9 (galectin 9)
- ARRB1 (arrestin beta 1)
- MNX1 (motor neuron and pancreas homeobox 1)
- AKR1A1 (aldo-keto reductase family 1 member A1)
- CCSER2 (coiled-coil serine rich protein 2)
- PPP1R9B (protein phosphatase 1 regulatory subunit 9B)
- SATB1 (SATB homeobox 1)
- CAMK2G (calcium/calmodulin dependent protein kinase II gamma)
- TARBP1 (tRNA guanosine 2 -O-methyltransferase TARBP1)
- TPP2 (tripeptidyl peptidase 2)
- ITGAM (integrin subunit alpha M)
- AIF1 (allograft inflammatory factor 1)
- APOL4 (apolipoprotein L4)
- AMPD3 (adenosine monophosphate deaminase 3)
- FMNL1 (formin like 1)
- RNASEH2C (ribonuclease H2 subunit C)
- BSDC1 (BSD domain containing 1)
- LYN (LYN proto-oncogene, Src family tyrosine kinase)
- RHOG (ras homolog family member G)
- CSF1R (colony stimulating factor 1 receptor)
- BIN1 (bridging integrator 1)
- ARR3 (arrestin 3)
- UBE2F (ubiquitin conjugating enzyme E2 F (putative))
- GNG10 (G protein subunit gamma 10)
- ITGA4 (integrin subunit alpha 4)
- PTK2B (protein tyrosine kinase 2 beta)
- STK10 (serine/threonine kinase 10)
- ARAP1 (ArfGAP with RhoGAP domain, ankyrin repeat and PH domain 1)
- CDKN2AIP (CDKN2A interacting protein)
- TWF2 (twinfilin actin binding protein 2)
- SCAMP2 (secretory carrier membrane protein 2)
- ASCC1 (activating signal cointegrator 1 complex subunit 1)
- AKR1E2 (aldo-keto reductase family 1 member E2)
- LOC102723922
- HMOX1 (heme oxygenase 1)
- ARHGAP25 (Rho GTPase activating protein 25)
- ASMTL (acetylserotonin O-methyltransferase like)
- PPIP5K2 (diphosphoinositol pentakisphosphate kinase 2)
- SNX3 (sorting nexin 3)
- MMRN1 (multimerin 1)
- TAOK3 (TAO kinase 3)
- GTF3C5 (general transcription factor IIIC subunit 5)
- ARHGEF6 (Rac/Cdc42 guanine nucleotide exchange factor 6)
- GSN (gelsolin)
- RRN3 (RNA polymerase I transcription factor RRN3)
- SERPINB1 (serpin family B member 1)
- CAPZA2 (capping actin protein of muscle Z-line subunit alpha 2)
- MYCBP2 (MYC binding protein 2)
- SH3BGRL3 (SH3 domain binding glutamate rich protein like 3)
- SH3BGRL (SH3 domain binding glutamate rich protein like)
- ENG (endoglin)
- VASP (vasodilator stimulated phosphoprotein)
- PYCARD (PYD and CARD domain containing)
- CD320 (CD320 molecule)
- EMC3 (ER membrane protein complex subunit 3)
- RGS10 (regulator of G protein signaling 10)
- RGS19 (regulator of G protein signaling 19)
- PPP6C (protein phosphatase 6 catalytic subunit)
- MYLK (myosin light chain kinase)
- SH3BP1 (SH3 domain binding protein 1)
- NRGN (neurogranin)
- STAU2 (staufen double-stranded RNA binding protein 2)
- GPSM3 (G protein signaling modulator 3)
- MYO18A (myosin XVIIIA)
- MPP1 (MAGUK p55 scaffold protein 1)
- MED9 (mediator complex subunit 9)
- WRNIP1 (WRN helicase interacting protein 1)
- ERMP1 (endoplasmic reticulum metallopeptidase 1)
- KATNA1 (katanin catalytic subunit A1)
- CAPZB (capping actin protein of muscle Z-line subunit beta)
- SACK1H (scaffolding CK1 anchoring protein H)

Lower abundance (99):
ADAP1 AHNAK AK9 AMFR ANXA2 APLP2 BCAS3 BLVRB BPHL BTN3A3 CCDC137 CCNB2 CD99L2 CDK5RAP3 COA3 CTNNA1 CTTN CYB5B CYCS DDRGK1 DGCR8 ECI1 EMC1 EPHB2 EXD2
FBN1 GAA GADD45GIP1 GNA11 GOT2 GPKOW GTF3C6 HAUS3 HAUS4 HEATR3 HMGN5 HSP90AB4P KIAA2013 KIF20A KPNA4 LAMB3 LMNA LPXN LRRC41 MAP4K1 MCFD2 MMAB MMP14 MPZL1 MRPL27
MRPL33 MRPL34 MRPL38 MRPL41 MRPL48 MRPL50 MRPL9 MYEF2 MYO19 NDUFS3 NEU1 NPAT P4HB PDSS2 PDZD11 PGM3 PHIP PLEKHA5 PON2 PPM1D PRC1 PRDX2 PRKAB1 PRSS12 RB1CC1
SLC25A24 SMAD5 SNRNP27 SPIN4 SPRYD7 SUFU SYNJ2BP TAF7 TAGLN3 TCHH TEX10 THNSL1 TMEM87A TMTC3 TP53BP1 UFL1 UIMC1 UNG UQCC1 UTP15 VARS2 WARS2 XYLT2 ZNF280C

Gene list: GDM-1
cell line derived from Acute Myeloid Leukemia Tumour (Cell Model Passports, SIDM01057)
Link: https://cellmodelpassports.sanger.ac.uk/passports/SIDM01057
